Organism: Drosophila melanogaster
Source: Gene Ontology annotations
Aspect: biological process
Evidence codes: IGI genetic interaction; IMP mutant phenotype; NAS non-traceable author statement; TAS traceable author statement

Genes annotated directly (27):
- Dhc64C (Dynein heavy chain 64C): involved in, IMP PMID:9199367
- cpa (capping protein alpha): involved in, IMP PMID:19576200
- hts (hu li tai shao): involved in, TAS PMID:9012516
- spn-E (spindle E): involved in, IGI with mus301 PMID:9362456
- aPKC (atypical protein kinase C): involved in, IMP PMID:11734648
- egl (egalitarian): involved in, NAS PMID:12446149; IMP PMID:15077115
- spn-B (spindle B): involved in, IGI with mus301 PMID:9362456
- Dcr-1 (Dicer-1): involved in, IMP PMID:22445511
- par-1 (par-1): involved in, IMP PMID:11231123; IMP PMID:11245586
- enc (encore): involved in, IMP PMID:8565840
- AGO1 (Argonaute-1): involved in, IMP PMID:22445511
- Lis-1 (Lissencephaly-1): involved in, IGI with BicD PMID:10559989; IMP PMID:10559989
- BicD (Bicaudal D): involved in, IMP PMID:1959135
- pasha (partner of drosha): involved in, IMP PMID:22445511
- dap (dacapo): involved in, IMP PMID:12588841
- 14-3-3epsilon (14-3-3epsilon): involved in, IMP PMID:12431373
- alpha-Spec (alpha Spectrin): involved in, IMP PMID:9012516
- 14-3-3zeta (14-3-3zeta): involved in, IGI with 14-3-3epsilon PMID:12431373
- tsu (tsunagi): involved in, IMP PMID:17628520
- mus301 (mutagen-sensitive 301): involved in, IMP PMID:16888338; IGI with spn-A PMID:9362456
- baz (bazooka): involved in, IMP PMID:11734648
- nudE (nudE): involved in, IMP PMID:24531791
- drosha (drosha): involved in, IMP PMID:22445511
- Fmr1 (Fragile X messenger ribonucleoprotein 1): involved in, IMP PMID:15737929
- piwi (P-element induced wimpy testis): involved in, IMP PMID:24658126
- spn-A (spindle A): involved in, IGI with mus301 PMID:9362456
- spn-D (spindle D): involved in, IGI with mus301 PMID:9362456

GO term: germarium-derived oocyte fate determination
The cell fate determination process in which a germarium-derived cell becomes capable of differentiating autonomously into an oocyte cell regardless of its environment; upon determination, the cell fate cannot be reversed. An example of this is found in Drosophila melanogaster.
Identifier: GO:0007294
Parent terms: is a developmental process involved in reproduction; is a oocyte fate determination; part of germarium-derived oocyte differentiation
